Organism: Macaca mulatta
Source: Gene Ontology annotations
Aspect: molecular function
Evidence codes: IBA biological aspect of ancestor; IEA electronic annotation; ISS sequence or structural similarity

Genes annotated directly (3):
- ACTN1 (actinin alpha 1): enables, IEA; ISS
- PXN (paxillin): enables, ISS
- SYNM (synemin): enables, IBA; IEA

Genes annotated directly: enables, IEA (9):
CORO2B, CTNNA1, DAG1, DMD, NRAP, RTCB, SORBS3, TLN1, UTRN

GO term: vinculin binding
Binding to vinculin, a protein found in muscle, fibroblasts, and epithelial cells that binds actin and appears to mediate attachment of actin filaments to integral proteins of the plasma membrane.
Identifier: GO:0017166
Parent terms: is a cytoskeletal protein binding
